xaf1
Homo sapiens, Harmonizome dataset GeneRIF Biological Term Annotations

XIAP associated factor 1. This gene encodes a protein which binds to and counteracts the inhibitory effect of a member of the IAP (inhibitor of apoptosis) protein family. IAP proteins bind to and inhibit caspases which are activated during apoptosis. The proportion of IAPs and proteins which interfere with their activity, such as the encoded protein, affect the progress of the apoptosis signaling pathway. Multiple transcript variants encoding different isoforms have been found for this gene. [provided by RefSeq, Feb 2012] (NCBI Entrez Gene Database, 54739)

Set type: biological term
Association: gene-biological term associations from literature-supported statements describing functions of genes
Measurement: association by literature curation

Genes (19):
BIRC5, CD47, CHEK1, CREBBP, DIABLO, HSF1, HTRA2, IFNG, IRF1, KIF1B, LGALS3, MAPK8, PMAIP1, STAT1, STAT3, TNFSF10, TP53, XAF1, XIAP
